Organism: Drosophila melanogaster
Source: FlyBase gene groups

Members (2):
- Eogt (EGF-domain O-GlcNAc transferase)
- sxc (super sex combs)

Gene group: Protein o-glcnac transferases (POGLCNACT)
Identifier: FBgg0001313
Parent terms: subgroup of N-acetylglucosaminyltransferases (GLCNACT)
